# Thalassemia

Organism: Homo sapiens
Source: Harmonizome dataset HuGE Navigator Gene-Phenotype Associations
Set type: phenotype
Association: gene-phenotype associations by automated GWAS curation
Measurement: genetic association by text-mining

OMIM mapping confirmed by DO. [LS]. (Human Disease Ontology, DOID_10241)

Genes (41):
AQP1, BCL11A, COL1A1, CTLA4, F13A1, F5, G6PD, HBA1, HBB, HBE1, HBG2, HBS1L, HFE, HLA-A, HLA-B, HLA-C, HLA-G, ITGAV, KIR2DL1, KIR2DL2, KIR2DL3, KIR2DL4, KIR2DL5A, KIR2DS1, KIR2DS2,
KIR2DS3, KIR2DS4, KIR2DS5, KIR3DL1, KIR3DL2, KIR3DL3, KIR3DS1, KL, KLF1, MYB, NOS2, NOS3, SLC4A1, TGFBR3, UGT1A1, VDR
